Ras protein signal transduction
Rattus norvegicus, Gene Ontology annotations

An intracellular signaling cassette in which a small monomeric GTPase of the Ras subfamily relays a signal.

Identifier: GO:0007265
Synonyms: Ras mediated signal transduction
Parent terms: is a small GTPase-mediated signal transduction
Aspect: biological process
Evidence codes: IBA biological aspect of ancestor; IDA direct assay; IEA electronic annotation; IMP mutant phenotype; ISO sequence orthology; ISS sequence or structural similarity; TAS traceable author statement

Genes annotated directly (21):
- Ksr1 (kinase suppressor of ras 1): involved in, IEA; ISO
- Rras2 (RAS related 2): acts upstream of or within, ISO | involved in, IBA; IEA; ISO
- Usp8 (ubiquitin specific peptidase 8): acts upstream of or within, ISO | involved in, IBA
- Dok2 (docking protein 2): acts upstream of or within, ISO | involved in, IBA; IEA
- Sos1 (SOS Ras/Rac guanine nucleotide exchange factor 1): involved in, IMP PMID:15728722; IBA; IEA; ISO
- Brap (BRCA1 associated protein): acts upstream of or within, ISO | involved in, IBA
- Ntn1 (netrin 1): involved in, IDA PMID:23453953
- Nras (NRAS proto-oncogene, GTPase): involved in, ISS; IBA; ISO
- Dok1 (docking protein 1): acts upstream of or within, ISO | involved in, IBA; IEA
- Mras (muscle RAS oncogene homolog): involved in, IBA; ISO
- Shtn1 (shootin 1): involved in, IDA PMID:23453953
- Plce1 (phospholipase C, epsilon 1): involved in, IDA PMID:11179219; IBA; ISO
- Rb1 (RB transcriptional corepressor 1): involved in, IEA; ISO
- Nf1 (neurofibromin 1): acts upstream of or within, ISO | involved in, ISS
- Kras (KRAS proto-oncogene, GTPase): acts upstream of or within, ISO | involved in, IBA; IEA; ISO
- Dok3 (docking protein 3): acts upstream of or within, ISO | involved in, IBA
- Plk2 (polo-like kinase 2): involved in, IDA PMID:21382555
- Grb2 (growth factor receptor bound protein 2): involved in, TAS PMID:7775428; IEA
- Ccna2 (cyclin A2): involved in, IEA; ISO
- Hras (HRas proto-oncogene, GTPase): involved in, IMP PMID:12077341; IBA; ISO
- Dhcr24 (24-dehydrocholesterol reductase): involved in, IMP PMID:15577914

Genes annotated directly: acts upstream of or within, ISO (6):
- Rsu1 (Ras suppressor protein 1)
- Ulk1 (unc-51 like autophagy activating kinase 1)
- Iqgap3 (IQ motif containing GTPase activating protein 3)
- Syngap1 (synaptic Ras GTPase activating protein 1)
- Sdcbp (syndecan binding protein)
- Rfxank (regulatory factor X-associated ankyrin-containing protein)

Genes annotated directly: involved in, IBA (18):
- Rasgrp2 (RAS guanyl releasing protein 2)
- Rasgef1b (RasGEF domain family, member 1B)
- Rasgrp1 (RAS guanyl releasing protein 1)
- Usp50 (ubiquitin specific peptidase 50)
- Rapgef2 (Rap guanine nucleotide exchange factor 2)
- Ralb (RAS like proto-oncogene B)
- Rgl1 (ral guanine nucleotide dissociation stimulator like 1)
- Rapgef5 (Rap guanine nucleotide exchange factor 5)
- Rasgrf1 (RAS protein-specific guanine nucleotide-releasing factor 1)
- Eras (ES cell expressed Ras)
- Rerg (RAS-like, estrogen-regulated, growth-inhibitor)
- Rasgrp4 (RAS guanyl releasing protein 4)
- Hrasl1 (HRas proto-oncogene, GTPase like 1)
- Rasgrf2 (RAS protein-specific guanine nucleotide-releasing factor 2)
- Ralgds (ral guanine nucleotide dissociation stimulator)
- Rapgef1 (Rap guanine nucleotide exchange factor 1)
- Rras (RAS related)
- Rasgef1c (RasGEF domain family, member 1C)

Genes annotated directly: involved in, IBA; IEA; ISO (5):
Mapkapk5, Rala, Rassf1, Rit1, Rit2

Genes annotated directly: involved in, ISO (5):
- Cdk2 (cyclin dependent kinase 2)
- Cdkn1a (cyclin-dependent kinase inhibitor 1A)
- Cdkn2a (cyclin-dependent kinase inhibitor 2A)
- Lat (linker for activation of T cells)
- Tp53 (tumor protein p53)
